PCDH10 (Homo sapiens): relations recorded in MSigDB transcription factor motif sets

PCDH10 has its expression controlled by E2F1; E4F1; HMGA1; HNF1A; HSF1; HSF2; LHX3; MAF; MEIS1; MTF1; PBX1; REL; RELA; SP1; SPI1; ZEB1; ZIC2; ZIC3.